Organism: Xenopus laevis
Source: Alliance of Genome Resources disease annotations
Evidence codes: IEA electronic annotation

Associated genes (61):
- ntf4.L (neurotrophin 4 L homeolog): implicated via orthology, IEA based on NTF4 (Hsa)
- opa1.S (optic atrophy 1 (autosomal dominant) S homeolog): implicated via orthology, IEA based on OPA1 (Hsa)
- col6a3.S (collagen type VI alpha 3 chain S homeolog): implicated via orthology, IEA based on COL6A3 (Hsa)
- edn1.S (endothelin 1 S homeolog): marker via orthology, IEA based on EDN1 (Hsa)
- loxl1.S (lysyl oxidase like 1 S homeolog): implicated via orthology, IEA based on LOXL1 (Hsa)
- apoe.S (apolipoprotein E S homeolog): implicated via orthology, IEA based on APOE (Hsa)
- nos3.L (nitric oxide synthase 3 L homeolog): implicated via orthology, IEA based on NOS3 (Hsa)
- loxl1.L (lysyl oxidase like 1 L homeolog): implicated via orthology, IEA based on LOXL1 (Hsa)
- glul.S (glutamate-ammonia ligase S homeolog): marker via orthology, IEA based on GLUL (Hsa)
- mbl2.L (mannose binding lectin 2 L homeolog): marker via orthology, IEA based on MBL2 (Hsa)
- mmp9.2.L (matrix metallopeptidase 9 gene 2 L homeolog): implicated via orthology, IEA based on MMP9 (Hsa)
- optn.L (optineurin L homeolog): implicated via orthology, IEA based on OPTN (Hsa)
- cyp1b1.L (cytochrome P450 family 1 subfamily B member 1 L homeolog): implicated via orthology, IEA based on CYP1B1 (Hsa)
- lamb2.L (laminin subunit beta 2 L homeolog): implicated via orthology, IEA based on LAMB2 (Hsa)
- mmp1.L (matrix metallopeptidase 1 L homeolog): implicated via orthology, IEA based on MMP1 (Hsa)
- acvr1.S (activin A receptor type 1 S homeolog): implicated via orthology, IEA based on ACVR1 (Hsa)
- optn.S (optineurin S homeolog): implicated via orthology, IEA based on OPTN (Hsa)
- opa1.L (optic atrophy 1 (autosomal dominant) L homeolog): implicated via orthology, IEA based on OPA1 (Hsa)
- myoc.S (myocilin, trabecular meshwork inducible glucocorticoid response S homeolog): implicated via orthology, IEA based on MYOC (Hsa)
- thbs1.S (thrombospondin 1 S homeolog): implicated via orthology, IEA based on THBS1 (Hsa)
- col6a3.L (collagen type VI alpha 3 chain L homeolog): implicated via orthology, IEA based on COL6A3 (Hsa)
- ntm.S (neurotrimin S homeolog): implicated via orthology, IEA based on NTM (Hsa)
- gstm1.S (glutathione S-transferase mu 1 S homeolog): implicated via orthology, IEA based on GSTM1 (Hsa)
- cdkn1a.L (cyclin-dependent kinase inhibitor 1A L homeolog): implicated via orthology, IEA based on CDKN1A (Hsa)
- glul.L (glutamate-ammonia ligase L homeolog): marker via orthology, IEA based on GLUL (Hsa)
- myoc.L (myocilin, trabecular meshwork inducible glucocorticoid response L homeolog): implicated via orthology, IEA based on MYOC (Hsa)
- tnf.S (tumor necrosis factor S homeolog): implicated via orthology, IEA based on TNF (Hsa)
- sod2.L (superoxide dismutase 2 L homeolog): implicated via orthology, IEA based on SOD2 (Hsa)
- bdnf.S (brain-derived neurotrophic factor S homeolog): marker via orthology, IEA based on BDNF (Hsa)
- ntf4.S (neurotrophin 4 S homeolog): implicated via orthology, IEA based on NTF4 (Hsa)
- tp53.S (tumor protein p53 S homeolog): implicated via orthology, IEA based on TP53 (Hsa)
- mmp9.2.S (matrix metallopeptidase 9 gene 2 S homeolog): implicated via orthology, IEA based on MMP9 (Hsa)
- ogg1.L (8-oxoguanine DNA glycosylase L homeolog): implicated via orthology, IEA based on OGG1 (Hsa)
- cdkn1a.S (cyclin-dependent kinase inhibitor 1A S homeolog): implicated via orthology, IEA based on CDKN1A (Hsa)
- tp53.L (tumor protein p53 L homeolog): implicated via orthology, IEA based on TP53 (Hsa)
- cav1.S (caveolin 1 S homeolog): implicated via orthology, IEA based on CAV1 (Hsa)
- bdnf.L (brain-derived neurotrophic factor L homeolog): marker via orthology, IEA based on BDNF (Hsa)
- efemp1.L (EGF containing fibulin extracellular matrix protein 1 L homeolog): implicated via orthology, IEA based on EFEMP1 (Hsa)
- cyp1b1.S (cytochrome P450 family 1 subfamily B member 1 S homeolog): implicated via orthology, IEA based on CYP1B1 (Hsa)
- adrb2.S (adrenoceptor beta 2 S homeolog): implicated via orthology, IEA based on ADRB2 (Hsa)
- lamb2.S (laminin subunit beta 2 S homeolog): implicated via orthology, IEA based on LAMB2 (Hsa)
- sod2.S (superoxide dismutase 2 S homeolog): implicated via orthology, IEA based on SOD2 (Hsa)
- wdr36.S (WD repeat domain 36 S homeolog): implicated via orthology, IEA based on WDR36 (Hsa)
- tnf.L (tumor necrosis factor L homeolog): implicated via orthology, IEA based on TNF (Hsa)
- cav2.S (caveolin 2 S homeolog): implicated via orthology, IEA based on CAV2 (Hsa)
- cav2.L (caveolin 2 L homeolog): implicated via orthology, IEA based on CAV2 (Hsa)
- esr2.L (estrogen receptor 2 L homeolog): implicated via orthology, IEA based on ESR2 (Hsa)
- adipoq.S (adiponectin, C1Q and collagen domain containing S homeolog): implicated via orthology, IEA based on ADIPOQ (Hsa)
- efemp1.S (EGF containing fibulin extracellular matrix protein 1 S homeolog): implicated via orthology, IEA based on EFEMP1 (Hsa)
- ntm.L (neurotrimin L homeolog): implicated via orthology, IEA based on NTM (Hsa)
- cav1.L (caveolin 1 L homeolog): implicated via orthology, IEA based on CAV1 (Hsa)
- adrb2.L (adrenoceptor beta 2 L homeolog): implicated via orthology, IEA based on ADRB2 (Hsa)
- acvr1.L (activin A receptor type 1 L homeolog): implicated via orthology, IEA based on ACVR1 (Hsa)
- thbs1.L (thrombospondin 1 L homeolog): implicated via orthology, IEA based on THBS1 (Hsa)
- gstt1.L (glutathione S-transferase theta 1 L homeolog): implicated via orthology, IEA based on GSTT1 (Hsa)
- adipoq.L (adiponectin, C1Q and collagen domain containing L homeolog): implicated via orthology, IEA based on ADIPOQ (Hsa)
- edn1.L (endothelin 1 L homeolog): marker via orthology, IEA based on EDN1 (Hsa)
- mmp9.S (matrix metallopeptidase 9 gene 1 S homeolog): implicated via orthology, IEA based on MMP9 (Hsa)
- wdr36.L (WD repeat domain 36 L homeolog): implicated via orthology, IEA based on WDR36 (Hsa)
- mmp1.S (matrix metallopeptidase 1 S homeolog): implicated via orthology, IEA based on MMP1 (Hsa)
- apoe.L (apolipoprotein E L homeolog): implicated via orthology, IEA based on APOE (Hsa)

Disease: primary open angle glaucoma
An open-angle glaucoma that is characterized by the absence of any apparent obstruction of aqueous outflow through the trabecular meshwork with gonioscopy, but often with elevated intraocular pressure.
Identifier: DOID:1070
Synonyms: chronic simple glaucoma; POAG
Parent terms: is a open-angle glaucoma
Child terms with annotated genes: juvenile glaucoma (2)
